# Caudal thalamus, Brain

Organism: Mus musculus
Source: singleCellBase
Tissue: Brain

Markers, PMID 30872278 (12):
- Id4 (inhibitor of DNA binding 4)
- Hs6st2 (heparan sulfate 6-O-sulfotransferase 2)
- Epha3 (Eph receptor A3)
- Chst1 (carbohydrate sulfotransferase 1)
- Slc18a2 (solute carrier family 18 (vesicular monoamine), member 2)
- Neurog1 (neurogenin 1)
- Kitl (kit ligand)
- Rora (RAR-related orphan receptor alpha)
- Dll1 (delta like canonical Notch ligand 1)
- Robo2 (roundabout guidance receptor 2)
- Gbx2 (gastrulation brain homeobox 2)
- Cd47 (CD47 antigen (Rh-related antigen, integrin-associated signal transducer))

Papers: Defining developmental diversification of diencephalon neurons through single cell gene expression profiling
